Transcription factor: TBX19 (T-box transcription factor 19)
Species: Homo sapiens
Database: ChEA3 tissue library, breast
Content: genes co-expressed with the factor in samples of this tissue

Co-expressed genes (300):
OR51F4P, TRAT1, BLNK, MRPL42P2, ARL2BPP10, UTP3, RP11-454P7.1, AC002069.5, AF224669.3, RP11-50B3.1, RP11-157B13.13, RP11-157B13.3, NGLY1, RWDD4P1, HLA-P, COX7BP2, RPS17P13, SUGT1P2, RPL7P19, RPL7P8, CTD-2179L22.1, RP11-417L14.1, POU2AF2, RP11-644F5.15, RP11-226E21.4,
MAPK8, TRBV7-7, EN1, DHRS3, TAS2R1, RP11-175I17.6, NDUFB4P8, MYO9B, TRGV8, UBTD2, AMDHD1, ATF1P1, TTYH1, KLRC1, GPAT3, TAC1, RNASE10, UQCRC2P1, BNIP3P33, TAF9BP1, BBS5, IL23A, SMIM12P1, IMMP1LP1, COL27A1,
ZNF791, LRRC39, RP11-365F18.3, IDO1, HTRA4, RAB4B, RP11-85D18.1, RNF207, RP11-91P24.1, AP000347.2, NUP210P1, MUC5B, SFT2D2, HLA-L, TUT4, SNRPEP3, CTC-447K7.1, TMEM63A, RP13-977E11.1, CSPP1, SLC22A20P, IFNAR2, ELOCP31, FNBP4, CFLAR,
AP000593.5, EXTL1, ESRRAP2, TRIM56, PI4KAP2, HGF, AMD1P3, RP11-18B3.2, RCSD1, TWF1P1, ATP5PBP1, C15orf40, TSLIG3C, RP11-368J22.2, L3MBTL4, ARHGEF9, SRRM1, RP11-192H23.4, CNGA1, TRBV30, RP11-107K17.2, OPLAH, CLDN14, ANKRD36C, HLA-B,
HAPLN3, ZSWIM4, DDX51, METTL21A, KALRN, RP11-546M4.1, POU6F1, PNISR, RP11-18O11.2, ZNF397, VRK3, AC073310.4, PHACTR4, NDUFAB1P1, CD160, HLA-W, TNFAIP6, RP11-181C21.4, AHI1, ZNF292, ANKRD36, ANKRD36B, CEACAM19, RP3-449O17.1, OR5AK3P,
SSR3, ST3GAL6, MEX3A, SAMD4B, RBM15, PLA2G4C, STKLD1, SLC35E3, RP11-574K11.27, PABIR3, ANKFN1, HOOK3, RP11-34E5.4, DPPA2P4, PRRC2C, SPATA22, GCNT7, SPDYE16, TNPO1P1, LPIN1, CYP2C59P, RP11-745O10.4, ARHGAP30, SLC38A9, IL7R,
RP11-496D1.2, HSPBAP1, RP11-75L1.6, FTH1P19, QRICH2, HAMP, CIMAP1B, P2RX7, RABL2B, POLR2J3, KATNBL1P6, WNT2, TTLL4, RP11-641C17.2, RGMA, SLC71A3P, TESPA1, KCNAB3, AGO3, FAM221A, RASA2, NKTR, NRBP2, RAD51L3-RFFL, MYO1F,
TCF7L1, TYMP, ENPP6, ZNF587P1, RP11-504P24.3, C3orf62, AL137860.1, KLRB1, TAF8, DDX11, RB1CC1, PNRC1, STAG3L3, OBSCN, C1orf94, MLXIP, FRG1HP, CTD-2554C21.2, CLEC18A, STK4, TGS1, MTCO1P15, TNFRSF25, OPA3, HIVEP3,
AARD, RP11-474L11.3, MAP2K7, UPF3A, SRSF11, RP11-365D9.1, TUBGCP4, KIAA1614, ITGA10, RP4-614C10.1, OPRD1, COL9A3, SPACA6, RNGTTP1, ZNF439, CES4A, SLC4A11, KLRK1, NSRP1, RP11-622A1.1, GK5, ARID4B, ZNF321P, NKAPP1, RP4-669P10.19,
CCSER2, RNPC3, RP11-586K12.13, DRC8, ZNF829, ESCO1, SRSF12, BRD4, GJC1, CASP8AP2, RP11-477J21.2, AC026248.1, C2CD4D, RRP7BP, ZNF790, RP13-580B18.2, RNF11P2, RP11-551L14.4, ZFAND1, ZNF432, AP006285.1, AP006285.2, ERICH1, OR2L8, CHCHD3P2,
TANGO2, FBLN7, RP11-404K5.2, ANKRD11, RPS11P6, TSSC2, AF003529.2, MSH5, SPIRE2, GBGT1, ACAN, LINC02210, ZNF385C, ZNF789, FFAR1, TBPL2, KMT2E, CCDC88A, ACSBG1, COQ10BP2, S100A1, SZT2, AC019178.2, AL360294.1, RP11-428F18.2,
C9orf85, CCDC66, ARL5C, ZNF793, ST8SIA1, RP11-170L3.7, RP11-506B6.7, ZNF559, GATD1, SCX, RP11-138A23.1, CLUHP10, ZNF713, PSPC1P1, PLEKHG2, FOXC1, CFAP97D1, LMBR1L, CDCA4P1, FLYWCH1P1, ZNF667, SPDYE19P, RHBDF2, CCDC91, AP001425.14
